# Short 4th metacarpal

Organism: Homo sapiens
Source: DisGeNET, all sources
Class: Finding

Score 0.1 to 0.3 (14):
FLNA GLI3 GNAS PTCH1 SHOX SRY DCHS1 PTCH2 HUWE1 FBXL3 SUFU FERMT1 FAT4 PIGS

UMLS: C1840309
